# Viral_Keating06_28genes_UpRegulated

Organism: Homo sapiens
Source: GeneSigDB
Tissue: Viral
Study organism: Human
Platform: affy_U133A
Source paper: PMID 16948840, Table11

Table 1: Genes undergoing most striking up-regulation at 15  30  120 and 240 minutes post TGF-?1 exposure.

Genes (19):
AHCYL1, BHLHE40, CCL2, CCN1, CCN2, EFNA1, HELLS, HSPA4, ID1, IER2, IER3, IL11, JUN, JUNB, KLF10, LRRFIP1, MSMO1, SEC23A, SERPINE1
